Organism: Homo sapiens
Source: Enrichr library DisGeNET
Set type: genes associated with a disease
Resource: https://www.disgenet.org

Genes (9):
MMP14 STAT1 CDC73 SP7 ZBTB20 GCM2 MEN1 LMNA CBS

Set: Generalized osteoporosis with pathologic fractures
